Compounds and their targets, Probes & Drugs
Organism: Homo sapiens

PD238624: CRBN (biochemical pActivity 5.26)
NE-001: CRBN (biochemical pActivity 5.26)
SJ7095: CRBN (biochemical pActivity 5.26); IKZF1 (cellular pActivity 6.92); CSNK1A1 (cellular pActivity 6.58)
PD238872: CRBN (biochemical pActivity 5.29)
PD238350: CRBN (biochemical pActivity 5.3)
PD238529: CRBN (biochemical pActivity 5.31)
PD238867: CRBN (biochemical pActivity 5.32)
PD238327: CRBN (biochemical pActivity 5.33); DDB1 (biochemical pActivity 5.33)
ZXH-1-090: CRBN (biochemical pActivity 5.35)
cmp76: CRBN (biochemical pActivity 5.35); DDB1 (biochemical pActivity 5.35)
PD238625: CRBN (biochemical pActivity 5.4)
PD238322: CRBN (biochemical pActivity 5.42); DDB1 (biochemical pActivity 5.42); GSPT1 (cellular pActivity 7.68)
PD238768: CRBN (biochemical pActivity 5.43); DDB1 (biochemical pActivity 5.43)
PD238871: CRBN (biochemical pActivity 5.46)
PD238876: CRBN (biochemical pActivity 5.47)
PD238325: CRBN (biochemical pActivity 5.47); DDB1 (biochemical pActivity 5.47); GSPT1 (cellular pActivity 7.0)
PD238034: CRBN (biochemical pActivity 5.48)
PD238726: CRBN (biochemical pActivity 5.48); DDB1 (biochemical pActivity 5.48)
cmp4c: CRBN (biochemical pActivity 5.5); DDB1 (biochemical pActivity 5.5)
PD238744: CRBN (biochemical pActivity 5.51)
PD238036: CRBN (biochemical pActivity 5.52)
PD238038: CRBN (biochemical pActivity 5.52)
PD238870: CRBN (biochemical pActivity 5.52)
PD220192: CRBN (biochemical pActivity 5.54)
PD238767: CRBN (biochemical pActivity 5.54); DDB1 (biochemical pActivity 5.54)
E-7820: CRBN (biochemical pActivity 5.54); ITGA2 (inhibitor)
E3 ligase Ligand 79: CRBN (biochemical pActivity 5.56); DDB1 (biochemical pActivity 5.56)
Thalidomide-pyrrolidine (hydrochloride): CRBN (biochemical pActivity 5.58)
MLKL Degrader 1: CRBN (biochemical pActivity 5.62); MLKL (biochemical pActivity 5.62)
PD238543: CRBN (biochemical pActivity 5.64); DDB1 (biochemical pActivity 5.64)
CRBN ligand-882: CRBN (biochemical pActivity 5.64); DDB1 (biochemical pActivity 5.64)
PD238622: CRBN (biochemical pActivity 5.66); DDB1 (biochemical pActivity 5.66)
E3 ligase Ligand 3: CRBN (biochemical pActivity 5.67); DDB1 (biochemical pActivity 5.67)
PD238462: CRBN (biochemical pActivity 5.67); DDB1 (biochemical pActivity 5.67)
Lenalidomide-OH: CRBN (biochemical pActivity 5.7)
PD238863: CRBN (biochemical pActivity 5.72); DDB1 (biochemical pActivity 5.72)
CRBN modulator-1: CRBN (biochemical pActivity 5.74)
PD238434: CRBN (biochemical pActivity 5.75)
PD238662: CRBN (biochemical pActivity 5.77); DDB1 (biochemical pActivity 5.77)
PD238323: CRBN (biochemical pActivity 5.82); DDB1 (biochemical pActivity 5.82)
